# UTP

Organism: Homo sapiens
Source: Harmonizome dataset MW Enzyme Metabolite Associations
Set type: metabolite
Association: protein-metabolite associations from low-throughput or high-throughput metabolomics studies
Measurement: association by data aggregation

A pyrimidine ribonucleoside 5'-triphosphate having uracil as the nucleobase. (Chemical Entities of Biological Interest Ontology, CHEBI_15713)

Genes (15):
PFKM, PFKP, NME6, AK4, PFKL, NME1, UAP1, NME4, CTPS1, UGP2, ENPP1, CTPS2, NME2, NME1-NME2, ENTPD8

Link: https://www.kegg.jp/entry/C00075
